Organism: Caenorhabditis elegans
Source: WormEnrichr library Anatomic Associations WormBase 2018
Set type: genes associated with an anatomical structure

Genes (47):
pef-1, gcy-35, ncx-5, dkf-2, fax-1, unc-86, cho-1, ins-3, flp-11, nphp-1, tmc-1, gcy-32, ins-4, Y55D5A.1, cam-1, flp-10, ins-7, acc-2, mnm-2, ace-3, dyf-11, arrd-4, gpa-8, flp-8, sra-10,
flp-21, clc-6, npr-1, unc-47, pdfr-1, rig-6, nphp-4, flp-19, dop-5, pdl-1, egl-2, eol-1, gcy-1, ace-4, unc-17, egl-13, rig-4, glb-5, dop-6, gcy-25, top-1, gcy-33

Gene list: URXL(WBbt:0004928)
